Organism: Homo sapiens
Source: DISEASES (Jensen lab), knowledge channel; confidence from 1 to 5

Genes annotated directly (1):
- TTR (transthyretin): confidence 3, AmyCo

Term: autoimmune disease of exocrine system
An autoimmune disease that is the abnormal functioning of the immune system that causes your immune system to produce antibodies or T cells against cells and/or tissues in the exocrine system.
Identifier: DOID:0060029
Parent terms: is a autoimmune disease
Child terms with annotated genes: Sjogren's syndrome (1)
